growth cone filopodium
Rattus norvegicus, Gene Ontology annotations

A thin, stiff protrusion extended by the leading edge of an axonal or dendritic growth cone.

Identifier: GO:1990812
Parent terms: is a filopodium; is a neuron projection; part of growth cone
Aspect: cellular component
Evidence codes: IDA direct assay; ISO sequence orthology; ISS sequence or structural similarity

Genes annotated directly (4):
- Apbb1 (amyloid beta precursor protein binding family B member 1): located in, IDA PMID:12843239
- App (amyloid beta precursor protein): located in, IDA PMID:12843239
- Fmr1 (fragile X messenger ribonucleoprotein 1): located in, ISS; ISO
- Itga3 (integrin subunit alpha 3): located in, IDA PMID:7544141
